Disease: autosomal recessive intellectual developmental disorder 6
Species: Rattus norvegicus
Database: Alliance of Genome Resources disease annotations
Description: An autosomal recessive intellectual developmental disorder that has material basis in homozygous mutation in the ionotropic glutamate receptor-6 gene (GRIK2) on chromosome 6q16.
Identifier: DOID:0081182
Synonyms: INTELLECTUAL DISABILITY, AUTOSOMAL RECESSIVE 6; Mental Retardation, Autosomal Recessive 6; MRT6
Parent terms: is a autosomal recessive intellectual developmental disorder
Evidence codes: IEA electronic annotation

Associated genes (1):
- Grik2 (glutamate ionotropic receptor kainate type subunit 2): implicated via orthology, IEA based on GRIK2 (Hsa)
